GO term: ADP-ribosylarginine-[protein] hydrolase activity
Species: Drosophila melanogaster
Database: Gene Ontology annotations
Description: Catalysis of the reactions: H2O + N(omega)-(ADP-D-ribosyl)-L-arginyl-[protein] = ADP-D-ribose + L-arginyl-[protein], and H2O + N(omega)-(ADP-D-ribosyl)-L-arginine = ADP-D-ribose + L-arginine.
Identifier: GO:0003875
Synonyms: ADP-ribosylarginine hydrolase activity; ADPribosylarginine hydrolase activity
Parent terms: is a hydrolase activity, hydrolyzing N-glycosyl compounds; is a catalytic activity, acting on a protein
Aspect: molecular function
Evidence codes: IDA direct assay; IEA electronic annotation

Genes annotated directly (2):
- CG2909 (uncharacterized protein): enables, IDA PMID:38503748; IEA
- CG3568 (uncharacterized protein): enables, IDA PMID:38503748; IEA
